Kinase: TSSK2 (testis specific serine kinase 2)
Organism: Homo sapiens
Source: KEA3, HIPPIE library
Content: binding partners from HIPPIE

Interacting proteins (12):
HSP90AB1, TSSK2, TFG, PKM, SRRT, SIPA1L1, HSP90AA1, SKIC2, TSKS, PTPRD, ZC3H15, APP
